PMC7791116-41419 2020 3318 MOESM12 ESM.xlsx-shDANCR 1-Down-regulated
Homo sapiens, Enrichr library Rummagene signatures

Study: PMC7791116
Set type: gene sets mined from supplementary tables of open-access papers
Resource: https://rummagene.com/

Labelled down (313):
MRPL19, PCMTD1, ENO2, SUCO, TRIAP1, TAF7, FSD1L, MAGEA6, IL18, ID1, PSMD10, RNF157, CD24, ACBD4, HES2, ZNF672, GSTCD, GATAD2B, ZBTB43, SCD, RHBDD1, HJURP, SORT1, HOOK1, SLC2A3,
MRAS, PLPPR4, PRODH, PLEKHA2, GLCE, KDSR, DHRS3, SLC39A11, MAGEA9B, SOCS2, LASP1, KIAA1191, SERBP1, SMIM29, XIAP, ENTPD2, ADGRF1, IER2, BRMS1L, RDX, SLC66A3, GRAMD2A, TPM3, FAM117B, DEPDC1,
SYNGR3, JADE2, RBL2, FOXL1, ILDR1, GPD1L, METAP1, MAGEA11, LRIG2, SLC4A8, C2CD2, MFNG, TRIM2, ERAL1, ACTR2, TMED2, RAB37, BPHL, D2HGDH, FXYD3, RIMS3, MBD6, CTH, IPO8, NAA30,
SPRY1, SIAE, CFL2, CAPN6, ZBTB44, BNIP3L, PDPR, ACVR1B, ZBTB45, CDCA7L, DENND10P1, SPTB, STING1, AGO4, TENT5A, ABRACL, IMPA2, FAM217B, MAGEA2B, ZCCHC24, PAPLN, PCSK9, VSNL1, YPEL3, BOLA1,
TDP2, DIXDC1, MPHOSPH6, MPZL1, ARID5B, RAB21, TGFBR1, TIGD3, DUSP6, STPG3, DNALI1, COL12A1, HFE, KCNMB4, ATP6AP2, CPLX2, RAB11FIP4, CAV2, CACNB3, PAX2, RBM24, KLHL24, PHETA1, DOC2A, CCDC6,
JRK, GPR161, GSTT2, DESI2, MTMR10, PDCD2, BEX3, ACP7, BECN1, TRIM46, MAGEA4, GPR180, LMO1, GASK1B, SMARCA1, OPRL1, SACS, ZNF827, SAMD11, CLYBL, ING4, RANBP10, NSL1, ITGA2, PJVK,
AGPAT5, ATP8A1, SNRPD2, TMEM209, SACK1H, VPS35, TENT5C, ZMYND11, DENND10, FOXH1, MAGEA12, CRIP2, CAB39, PRUNE1, CARMIL2, PRR36, MAGEA10, STOX1, TLE6, FBXO2, ZNF292, ELMOD2, BBX, ATG16L1, CACNA2D4,
VBP1, FZD2, TMEM38B, CNN2, CNEP1R1, SKA1, SKIDA1, LONRF1, CDC73, MAGEA2, RAB8B, ST3GAL4, M6PR, LENG8, CEP68, ADIPOR2, NAA50, RNF217, PNRC1, EML4, FHAD1, TM9SF4, UBE2V2, ZBTB21, SLC50A1,
GRID2IP, MEA1, ECT2, TJP3, ZNF281, TMEM37, PPP1R26, MED29, ACOX1, MMEL1, P4HA1, APOOL, PLS1, B4GALT6, KIFC2, VANGL1, SMC1B, NUDT6, SEPHS2, SKIL, ALDOC, TMTC4, MAGEA9, PDLIM5, ZNF518A,
NUDCD1, FAT4, SGPP1, MIS12, SLC6A6, SHFL, CA9, LFNG, PPFIA4, ORC4, TRPM8, SH3BGRL, SLC2A14, USP13, SELENOF, VPS26A, NUDT16, SMAD6, TAB3, KLHL8, BMP2K, TNKS, MAGEA3, GCA, KLF12,
SELENOP, TADA2B, ADI1, PDCD4, CCDC74A, MLLT1, TMEM164, PAPPA, ALDH7A1, SDC4, SPCS3, MED18, CD164L2, DBNDD1, SLC25A30, SUOX, GSTT2B, PDSS2, AK8, CARD10, GCH1, MAGEA8, RIDA, SCNN1A, SLC7A2,
MAGEA1, ZNF652, DDIT4L, OGDHL, GNAZ, ZNF507, FBXO34, WDR31, GPRIN3, NPR3, CDK4, TCTA, CARMIL3, KCNK9, AMIGO2, PIR, MEIOSIN, RFX5, SH3BP5L, PCED1A, FLOT2, NEK7, MORN3, CLEC11A, P2RY6,
PRDX1, STK17B, HK2, PALM3, CCDC74B, FGF2, TPBG, NR2F1, SCAMP2, MLEC, LPCAT1, TMEM170B, BIRC8
